Organism: Homo sapiens
Source: Rat Genome Database Pathway Ontology annotations
Evidence codes: EXP inferred from experiment

Genes annotated directly: EXP from SMPDB (7):
- BPNT1 (3'(2'), 5'-bisphosphate nucleotidase 1)
- CHST11 (carbohydrate sulfotransferase 11)
- PAPSS2 (3'-phosphoadenosine 5'-phosphosulfate synthase 2)
- SULT1A1 (sulfotransferase family 1A member 1)
- SULT1E1 (sulfotransferase family 1E member 1)
- SULT2B1 (sulfotransferase family 2B member 1)
- SUOX

Pathway: sulfite oxidase deficiency pathway
An autosomal recessive inherited condition resulting from alteration in sulfur metabolism. It exhibits severe neurological symptoms in the neonatal period and is possibly fatal.
Identifier: PW:0001647
Synonyms: isolated sulfite oxidase deficiency pathway; sulfocysteinuria pathway
Parent terms: is a inborn error of amino acid metabolism pathway
